SRSF3 (serine and arginine rich splicing factor 3) (part 5 of 6)
Homo sapiens, GTRD 20.06

Method: at least one ChIP-seq meta-cluster of the factor in the promoter, -1000 to +100 bp from the transcription start site

Bound genes, continued:
MTCL2, MTCP1, MTCYBP4, MTDH, MTDHP1, MTDHP3, MTDHP4, MTERF1, MTERF3, MTERF4, MTF1, MTF2, MTFMT, MTFP1, MTFR1, MTFR1L, MTFR2, MTG2, MTHFD1, MTHFD1L, MTHFD2L, MTHFR, MTHFS, MTHFSD, MTIF2,
MTIF3, MTMR10, MTMR12, MTMR14, MTMR2, MTMR3, MTMR4, MTMR9, MTNAP1, MTO1, MTOR, MTPAP, MTR, MTRES1, MTREX, MTRF1, MTRF1L, MTRFR, MTRR, MTSS1, MTSS2, MTTP, MTUS1, MTUS1-DT, MTX1,
MTX2, MUC1, MUC12, MUC17, MUC20, MUC22, MUC3A, MUC4, MUC5B, MUC6, MUCL3, MUL1, MUS81, MUTYH, MVB12A, MVB12B, MVD, MVP, MX1, MX2, MXD1, MXD3, MXI1, MXRA7, MXRA8,
MYADM, MYBBP1A, MYBL1, MYBL2, MYBPC2, MYBPH, MYBPHL, MYC, MYCBP, MYCBP2, MYCBPAP, MYCL, MYCL-AS1, MYCN, MYCNOS, MYD88, MYDGF, MYEOV, MYG1, MYH10, MYH11, MYH7, MYH7B, MYH9, MYH9-DT,
MYL11, MYL12-AS1, MYL12A, MYL12B, MYL4, MYL5, MYL6, MYL6B, MYL6B-AS1, MYL9, MYLK, MYLK3, MYNN, MYO15A, MYO15B, MYO18A, MYO18B, MYO19, MYO1A, MYO1B, MYO1B-AS1, MYO1C, MYO1D, MYO1E, MYO1F,
MYO1H, MYO5C, MYO6, MYO7A, MYO7B, MYO9A, MYO9B, MYOD1, MYOM2, MYORG, MYRF, MYRF-AS1, MYRIP, MYZAP, MZB1, MZF1, MZT1, MZT2A, MZT2B, N4BP1, N4BP2, N4BP2L1, N4BP2L2, NAA10, NAA11,
NAA15, NAA20, NAA25, NAA35, NAA38, NAA40, NAA50, NAA50P2, NAA60, NAA80, NAAA, NAALADL1, NAALADL2, NAB1, NAB2, NABP1, NABP2, NACA, NACA2, NACC2, NADK, NADK2, NADSYN1, NAE1, NAF1,
NAGA, NAGK, NAGLU, NAGPA, NAGPA-AS1, NAIF1, NALF1, NALT1, NAMPT, NAMPT-AS1, NAMPTP3, NANOS3, NANP, NAP1L1, NAP1L4, NAPA, NAPEPLD, NAPG, NAPRT, NAPSA, NARF, NARF-AS2, NARS1, NARS2, NASP,
NAT10, NAT14, NAT16, NAT9, NAV2-AS3, NAXD, NAXD-AS1, NAXE, NBAS, NBEA, NBEAL1, NBEAL2, NBN, NBPF1, NBPF25P, NBPF3, NBPF9, NBR1, NBR2, NCAM1, NCAM1-AS2, NCAPD2, NCAPD3, NCAPG, NCAPG2,
NCAPH, NCAPH2, NCBP1, NCBP2, NCBP2AS2, NCDN, NCEH1, NCK1, NCK1-DT, NCKAP1, NCKAP1L, NCKAP5L, NCKIPSD, NCLN, NCOA1, NCOA2, NCOA4, NCOA5, NCOA7, NCOR1, NCOR2, NCR3, NCR3LG1, NCSTN, NDC1,
NDE1, NDEL1, NDFIP2, NDFIP2-AS1, NDNF, NDOR1, NDRG1, NDRG2, NDRG3, NDRG4, NDST1, NDUFA10, NDUFA12, NDUFA13, NDUFA2, NDUFA3, NDUFA5, NDUFA6, NDUFA6-DT, NDUFA7, NDUFAF1, NDUFAF2, NDUFAF3, NDUFAF4, NDUFAF5,
NDUFAF6, NDUFAF7, NDUFAF8, NDUFB1, NDUFB10, NDUFB2-AS1, NDUFB3, NDUFB4, NDUFB4P12, NDUFB4P6, NDUFB5, NDUFB6, NDUFB7, NDUFB8, NDUFB9, NDUFC1, NDUFC2, NDUFC2-KCTD14, NDUFS1, NDUFS2, NDUFS3, NDUFS7, NDUFS8, NDUFV1, NDUFV1-DT,
NDUFV2, NDUFV2-AS1, NDUFV3, NEAT1, NEB, NEBL, NECAB2, NECAB3, NECAP2, NECTIN1, NECTIN1-AS1, NECTIN2, NECTIN3, NEDD1, NEDD4L, NEDD8, NEDD8-MDP1, NEDD9, NEGR1, NEIL1, NEIL2, NEK1, NEK11, NEK2, NEK2-DT,
NEK3, NEK4, NEK4P2, NEK5, NEK6, NEK7, NEK8, NEK9, NELFA, NELFCD, NELFE, NELL2, NEMP1, NEMP2, NEMP2-DT, NENFP3, NEO1, NEPRO-AS1, NES, NET1, NETO2, NEU1, NEU3, NEU4, NEURL1,
NEURL1B, NEURL2, NEURL4, NEUROD2, NEUROD4, NEUROG1, NEUROG2, NEXN, NF1, NF2, NFAM1, NFASC, NFAT5, NFATC1, NFATC2, NFATC2IP, NFATC2IP-AS1, NFATC3, NFATC4, NFE2, NFE2L1, NFE2L1-DT, NFE2L2, NFE2L3, NFIA,
NFIB, NFIB-AS1, NFIC, NFIL3, NFIX, NFKB1, NFKB2, NFKBIA, NFKBID, NFKBIL1, NFKBIZ, NFRKB, NFS1, NFU1, NFX1, NFYA, NFYB, NFYC, NGDN, NGEF, NGFR, NGFR-AS1, NGLY1, NGRN, NHEJ1,
NHERF1, NHERF2, NHLRC2, NHLRC3, NHLRC4, NHSL3, NIBAN1, NIBAN2, NICN1, NICOL1, NID1, NID2, NIF3L1, NIFK, NIFK-AS1, NIFKP4, NIFKP5, NIN, NINJ2, NINL, NIP7, NIPA1, NIPAL1, NIPAL2, NIPBL,
NIPSNAP2, NIPSNAP3B, NISCH, NIT1, NIT2, NKAIN1, NKAIN4, NKAPD1, NKAPL, NKAPP1, NKD1, NKIRAS1, NKIRAS2, NKRF, NKTR, NKX2-5, NKX3-1, NKX3-2, NKX6-1, NKX6-3, NLE1, NLGN2, NLK, NLN, NLRC4,
NLRC5, NLRP1, NLRP2, NLRP6, NLRX1, NMB, NMBR, NMD3, NME1, NME1-NME2, NME2, NME3, NME4, NME6, NME7, NMNAT1, NMNAT2, NMRAL1, NMRK1, NMRK2, NMT1, NMT2, NMU, NMUR1, NNAT,
NNT, NOAZFP, NOB1, NOBOX, NOC2L, NOC3L, NOC4L, NOCT, NOD1, NOD2, NOL10, NOL11, NOL12, NOL3, NOL4, NOL4L, NOL4L-AS1, NOL4L-DT, NOL7, NOL8, NOL9, NOLC1, NOM1, NONO, NOP10,
NOP14, NOP16, NOP2, NOP35P1, NOP53, NOP53-AS1, NOP56, NOP58, NOP9, NOPCHAP1, NOS1, NOS1AP, NOS3, NOSIP, NOTCH1, NOTCH3, NOTCH4, NOTUM, NOVA1, NOX5, NOXA1, NOXO1, NPAS1, NPAS2, NPAS4,
NPAT, NPB, NPC1, NPC1L1, NPC2, NPDC1, NPEPPS, NPFFR1, NPHP1, NPHP3, NPHP3-AS1, NPHP4, NPHS1, NPIPB2, NPL, NPLOC4, NPM1, NPM2, NPM3, NPPA, NPPA-AS1, NPPB, NPR1, NPRL2, NPRL3,
NPTN, NPTXR, NPW, NPY, NQO1, NQO1-DT, NQO2, NQO2-AS1, NR0B2, NR1H2, NR1H3, NR1H4, NR2C1, NR2C2, NR2C2AP, NR2E1, NR2F1, NR2F1-AS1, NR2F2, NR2F2-AS1, NR2F6, NR3C1, NR3C1P1, NR3C2, NR4A1,
NR4A2, NR4A3, NR5A1, NR5A2, NR6A1, NRARP, NRAV, NRBP1, NRBP2, NRDC, NRDE2, NRF1, NRG2, NRG3, NRIP1, NRIP2, NRIP3, NRL, NRM, NRN1, NRP1, NRP2, NRROS, NRSN2, NRSN2-AS1,
NRTN, NRXN2, NRXN3, NSA2, NSD1, NSD2, NSD3, NSDHL, NSFL1C, NSG2, NSL1, NSMAF, NSMCE1, NSMCE2, NSMCE4A, NSMF, NSUN2, NSUN3, NSUN4, NSUN5, NSUN6, NT5C, NT5C2, NT5C3A, NT5C3B,
NT5DC1, NT5DC2, NT5DC3, NT5DC4, NT5E, NT5M, NTAN1, NTHL1, NTMT1, NTN1, NTN4, NTNG2, NTPCR, NTRK1, NTRK3, NTRK3-AS1, NTSR1, NUAK2, NUB1, NUBP1, NUBP2, NUBPL, NUCB1, NUCB1-AS1, NUCB2,
NUCLEOLIN, NUDC, NUDCD1, NUDCD2, NUDCD3, NUDT1, NUDT16, NUDT16-DT, NUDT17, NUDT18, NUDT19, NUDT19P4, NUDT21, NUDT22, NUDT4, NUDT5, NUDT6, NUDT7, NUDT8, NUDT9, NUF2, NUFIP1, NUFIP2, NUMA1, NUMBL,
NUP107, NUP153, NUP155, NUP160, NUP188, NUP210, NUP210L, NUP214, NUP35, NUP37, NUP42, NUP50, NUP50-DT, NUP54, NUP58, NUP62, NUP62CL, NUP85, NUP88, NUP93, NUP93-DT, NUP98, NUPR1, NUS1, NUSAP1,
NUTF2, NUTM1, NUTM2B-AS1, NXF1, NXN, NXPH1, NXPH2, NXPH3, NXPH4, NXT1, NYAP1, NYNRIN, OAF, OARD1, OAS3, OASL, OAT, OAZ1, OAZ2, OAZ3, OBP2B, OBSCN, OBSL1, OCEL1, OCIAD1,
ODAD1, ODAD2, ODAD3, ODC1, ODF2, ODF2L, ODR4, OFD1, OFD1P17, OGA, OGDH, OGFOD1, OGFOD2, OGFOD3, OGFR, OGFR-AS1, OGG1, OGT, OIP5, OIP5-AS1, OLA1, OLA1P2, OLFM1, OLFM2, OLFML3,
OLIG2, OLMALINC, OMA1, OMP, ONECUT1, OOEP, OPA1, OPA3, OPCML, OPLAH, OPN1LW, OPRL1, OPTN, OR10AD1, OR10AE3P, OR13D2P, OR1J2, OR1L8, OR2W1-AS1, OR6C3, OR6E1P, OR7E14P, OR7E38P, ORAI2, ORAI3,
ORC1, ORC2, ORC3, ORC4, ORC5, ORC6, ORMDL1, ORMDL3, OSBP, OSBP2, OSBPL10, OSBPL11, OSBPL3, OSBPL5, OSBPL7, OSBPL8, OSBPL9, OSER1, OSER1-DT, OSGEP, OSGEPL1, OSGEPL1-AS1, OSGIN1, OSGIN2, OSMR,
OSR1, OSR2, OST4, OSTC, OSTCP1, OSTF1, OSTM1, OSTM1-AS1, OTOF, OTUB1, OTUD3, OTUD4, OTUD5, OTUD6B-AS1, OTUD7A, OTUD7B, OTULIN, OTULIN-DT, OTULINL, OTX1, OVOL3, OVOS2P, OXA1L, OXA1L-DT, OXLD1,
OXNAD1, OXSM, OXSR1, OXT, OXTR, P2RX1, P2RX4, P2RX6, P2RY1, P2RY6, P3H1, P3H3, P3H4, P3R3URF, P3R3URF-PIK3R3, P4HA1, P4HA2, P4HA3-AS1, P4HB, P4HTM, PA2G4, PABIR1, PABPC1, PABPC1L, PABPC4,
PABPN1, PACC1, PACRG, PACRGL, PACS1, PACS2, PACSIN1, PACSIN2, PACSIN3, PADI1, PADI2, PADI4, PAF1, PAFAH1B1, PAFAH1B3, PAFAH2, PAGE2B, PAGE4, PAICS, PAIP1, PAIP2, PAIP2B, PAK1, PAK1IP1, PAK4,
PALB2, PALM, PALM3, PALS1, PALS2, PAM, PAM16, PAMR1, PAN2, PAN3, PANK1, PANK1-AS1, PANK2, PANK4, PANO1, PANX1, PANX3, PAOX, PAPLN, PAPOLA, PAPOLG, PAPSS1, PAPSS2, PAQR3, PAQR5,
PAQR8, PAQR9, PAQR9-AS1, PARAIL, PARD3, PARD3B, PARD6B, PARD6G-AS1, PARG, PARGP1, PARK7, PARL, PARN, PARP10, PARP12, PARP14, PARP16, PARP2, PARP3, PARP6, PARP8, PARP9, PARPBP, PARS2, PARVB,
PASK, PATL1, PATL1-DT, PATL2, PATZ1, PAWR, PAWRP1, PAX2, PAX5, PAX6, PAX7, PAX8, PAXBP1, PAXBP1-AS1, PAXIP1, PAXIP1-DT, PBDC1, PBK, PBRM1, PBX2, PBX3, PBXIP1, PC, PCAT7, PCBD2,
PCBP1, PCBP1-AS1, PCBP2, PCBP3, PCBP4, PCCA, PCCB, PCDH1, PCDHA1, PCDHA11, PCDHGA2, PCDHGA3, PCDHGA7, PCDHGA9, PCDHGB5, PCDHGB7, PCDHGC3, PCED1A, PCF11, PCGF1, PCGF2, PCGF3, PCGF3-AS2, PCGF5, PCID2,
PCIF1, PCK1, PCK2, PCLAF, PCM1, PCMTD1, PCMTD2, PCNA, PCNP, PCNPP2, PCNT, PCNX2, PCNX3, PCNX4, PCNX4-DT, PCOLCE, PCOLCE-AS1, PCOTH, PCP4, PCSK1, PCSK2, PCSK4, PCSK6, PCSK7, PCSK9,
PCTP, PCYOX1, PCYOX1L, PCYT1A, PDAP1, PDCD10, PDCD11, PDCD2, PDCD2L, PDCD6, PDCD6IP, PDCL, PDE11A, PDE2A, PDE2A-AS1, PDE3A, PDE3B, PDE4A, PDE4C, PDE4D, PDE4D-AS1, PDE4DIPP6, PDE5A, PDE6A, PDE6B,
PDE6D, PDE6G, PDE7A, PDE7B, PDE8A, PDE8B, PDE9A, PDF, PDGFA, PDGFB, PDGFC, PDGFD, PDGFRA, PDGFRB, PDHB, PDHX, PDIA3, PDIA4, PDIA5, PDIA6, PDIK1L, PDK1, PDK2, PDK4, PDLIM1,
PDLIM1P2, PDLIM2, PDLIM3, PDLIM4, PDLIM7, PDP1, PDPK1, PDPR2P, PDSS1, PDSS2, PDXDC1, PDXK, PDYN, PDZD11, PDZD2, PDZD7, PDZD8, PDZK1, PDZK1IP1, PEA15, PEAK1, PEAK3, PEAR1, PEBP1, PEBP4,
PECAM1, PECR, PEDS1, PEDS1-UBE2V1, PEF1, PEG10, PELATON, PELI2, PELI3, PELO, PELO-AS1, PELP1, PELP1-DT, PEMT, PENK, PENK-AS1, PEPD, PER1, PER2, PER3, PERM1, PERP, PET117, PEX10, PEX11A,
PEX11G, PEX12, PEX13, PEX14, PEX16, PEX19, PEX2, PEX26, PEX3, PEX39, PEX5, PEX6, PFAS, PFDN1, PFDN2, PFDN4, PFDN5, PFDN6, PFKFB2, PFKFB3, PFKFB3-AS1, PFKFB4, PFKL, PFKM, PFKP,
PFKP-DT, PFN1, PFN2, PFN4, PGAM1, PGAM5, PGAP1, PGAP2, PGAP4, PGBD1, PGBD2, PGBD4, PGC, PGD, PGF, PGGHG, PGLS, PGLS-DT, PGLYRP2, PGM1, PGM2L1, PGM3, PGM5P2, PGM5P3-AS1, PGP,
PGPEP1, PGR, PGRMC2, PGS1, PHACTR2, PHACTR4, PHAF1, PHAX, PHB1, PHB2, PHC2, PHC3, PHEX, PHF1, PHF10, PHF11, PHF12, PHF13, PHF19, PHF2, PHF20, PHF20L1, PHF21A, PHF23, PHF3,
PHF5A, PHF7, PHF8, PHGDH, PHIP, PHKA1, PHKA2, PHKB, PHKG2, PHLDA1, PHLDA1-AS1, PHLDA2, PHLDA3, PHLDB1, PHLDB2, PHLDB3, PHLPP2, PHOSPHO1, PHOSPHO2, PHOX2A, PHOX2B, PHOX2B-AS1, PHPT1, PHRF1, PHTF1,
PHTF2, PHYH, PHYHD1, PHYHIP, PHYHIPL, PHYKPL, PI16, PI4KA, PI4KB, PIANP, PIAS1, PIAS2, PIAS3, PIAS4, PIBF1, PICK1, PIDD1, PIERCE1, PIERCE2, PIEZO1, PIEZO2, PIF1, PIGB, PIGBOS1, PIGC,
PIGF, PIGG, PIGH, PIGK, PIGL, PIGN, PIGO, PIGO-AS1, PIGP, PIGQ, PIGS, PIGU, PIGV, PIGW, PIGX, PIGZ, PIH1D1, PIH1D2, PIK3AP1, PIK3C2A, PIK3C2B, PIK3CA, PIK3CA-DT, PIK3CB, PIK3CD,
PIK3CD-AS1, PIK3CG, PIK3IP1, PIK3R1, PIK3R2, PIK3R3, PIK3R5, PIKFYVE, PILRB, PIM1, PIM2, PIM3, PIMREG, PIN1, PIN1-DT, PIN4, PINK1, PINK1-AS, PINX1, PIP4K2A, PIP4K2B, PIP4K2C, PIP4P1, PIP4P2, PIP5K1B,
PIP5K1C, PIP5KL1, PIPOX, PIR, PIRAT1, PISD, PITHD1, PITPNA, PITPNA-AS1, PITPNB, PITPNC1, PITPNM1, PITPNM2, PITPNM3, PITRM1, PITX1, PITX1-AS1, PITX2, PITX3, PIWIL4-AS1, PJA2, PJVK, PKD1, PKD1L1, PKD1L2,
PKD1P6, PKD2, PKD2L2, PKDCC, PKHD1L1, PKIB, PKM, PKMYT1, PKN1, PKN2, PKN3, PKNOX1, PKNOX2-DT, PKP2, PKP3, PKP4, PKP4-AS1, PLA2G12A, PLA2G15, PLA2G1B, PLA2G4B, PLA2G4C, PLA2G4D, PLA2G4E, PLA2G4E-AS1,
PLA2G6, PLA2R1, PLAA, PLAAT4, PLAAT5, PLAC9P1, PLAG1, PLAGL1, PLAGL2, PLAT, PLAU, PLAUR, PLB1, PLBD2, PLCB2, PLCB3, PLCB4, PLCD1, PLCD3, PLCG1, PLCG1-AS1, PLCH1, PLCH2, PLCL1, PLCL2,
PLCXD1, PLCXD2, PLD1, PLEC, PLEK2, PLEKHA2, PLEKHA3, PLEKHA4, PLEKHA5, PLEKHA6, PLEKHA7, PLEKHA8, PLEKHA8P1, PLEKHB1, PLEKHF1, PLEKHF2, PLEKHG2, PLEKHG3, PLEKHG4, PLEKHG4B, PLEKHG5, PLEKHG6, PLEKHH1, PLEKHH2, PLEKHH3,
PLEKHJ1, PLEKHM1, PLEKHM1P1, PLEKHM2, PLEKHM3, PLEKHO1, PLEKHO2, PLG, PLGRKT, PLIN2, PLIN3, PLK1, PLK2, PLK3, PLK4, PLK5, PLOD1, PLOD2, PLOD3, PLPP1, PLPP2, PLPP5, PLPP7, PLPPR1, PLPPR2,
PLPPR3, PLPPR4, PLPPR5, PLRG1, PLS3, PLSCR1, PLSCR2, PLSCR3, PLTP, PLXDC1, PLXDC2, PLXNA1, PLXNA2, PLXNA3, PLXNB1, PLXNB2, PLXNB3, PLXNC1, PLXND1, PM20D1, PMEL, PMFBP1, PMP22, PMPCA, PMPCB,
PMS1, PMS2CL, PMS2P3, PMS2P4, PMVK, PNCK, PNISR, PNKD, PNKP, PNLDC1, PNMA8A, PNMA8C, PNMT, PNN, PNO1, PNOC, PNP, PNPLA1, PNPLA2, PNPLA6, PNPLA7, PNPLA8, PNPT1, PNRC1, PNRC1-DT,
PNRC2, POC1A, POC5, PODN, PODNL1, PODXL, POFUT1, POFUT2, POFUT3, POFUT4, POGK, POGLUT1, POGLUT2, POGLUT3, POGZ, POLA2, POLD1, POLD2, POLD3, POLD4, POLDIP2, POLDIP3, POLE, POLE2, POLE3,
POLE4, POLG, POLG-DT, POLG2, POLH, POLI, POLK, POLL, POLM, POLN, POLQ, POLR1A, POLR1B, POLR1C, POLR1E, POLR1F, POLR1G, POLR1H, POLR1HASP, POLR2B, POLR2C, POLR2D, POLR2E, POLR2F, POLR2F-AS1,
POLR2G, POLR2H, POLR2I, POLR2J3-UPK3BL2, POLR2L, POLR2LP1, POLR2M, POLR3A, POLR3B, POLR3C, POLR3D, POLR3E, POLR3F, POLR3G, POLR3H, POLR3K, POLRMT, POM121, POM121C, POM121L12, POM121L2, POMC, POMGNT1, POMGNT2, POMK,
POMP, POMT1, POMT2, PON2, PON3, POP1, POP4, POP5, POP7, POR, PORCN, PORCN-DT, POT1, POTEF, POU2AF1, POU2AF3, POU2F1, POU2F2, POU2F3, POU3F1, POU5F1, POU6F1, PPA1, PPA2, PPAN,
PPAN-P2RY11, PPARA, PPARD, PPARG, PPARGC1A, PPARGC1B, PPAT, PPCDC, PPCS, PPEF1, PPFIA1, PPFIA3, PPFIA4, PPFIBP1, PPFIBP2, PPHLN1, PPIA, PPIAP51, PPIAP56, PPIB, PPIC, PPID, PPIE, PPIEL, PPIF,
PPIG, PPIH, PPIL2, PPIL3, PPIL4, PPIL6, PPIP5K2, PPL, PPM1A, PPM1B, PPM1D, PPM1E, PPM1F, PPM1G, PPM1H, PPM1J, PPM1K, PPM1K-DT, PPM1L, PPM1M, PPM1N, PPOX, PPP1CA, PPP1CB, PPP1CC,
PPP1R10, PPP1R12A, PPP1R12A-AS1, PPP1R12C, PPP1R13B, PPP1R13B-DT, PPP1R13L, PPP1R14A, PPP1R14B, PPP1R14B-AS1, PPP1R14C, PPP1R14D, PPP1R15A, PPP1R15B, PPP1R16A, PPP1R16B, PPP1R18, PPP1R1AP1, PPP1R1B, PPP1R2, PPP1R21, PPP1R26, PPP1R26-AS1, PPP1R27, PPP1R35,
PPP1R35-AS1, PPP1R37, PPP1R3B, PPP1R3E, PPP1R3F, PPP1R3G, PPP1R42, PPP1R8, PPP1R9A, PPP1R9B, PPP2CA, PPP2CB, PPP2R1A, PPP2R1B, PPP2R2A, PPP2R2D, PPP2R3B, PPP2R3C, PPP2R5A, PPP2R5B, PPP2R5C, PPP2R5D, PPP2R5E, PPP3CA, PPP3CA-DT,
PPP3CB-AS1, PPP3CC, PPP3R1, PPP4C, PPP4R1, PPP4R2, PPP4R2P5, PPP4R3A, PPP4R3B, PPP4R3B-DT, PPP5C, PPP5D1P, PPP6R1, PPP6R2, PPP6R3, PPT2, PPT2-EGFL8, PQBP1, PRAC2, PRADC1, PRADX, PRAG1, PRAM1, PRAME, PRAME-AS,
PRANCR, PRAP1, PRB2, PRC1, PRCC, PRCD, PRCP, PRDM10, PRDM10-DT, PRDM11, PRDM15, PRDM16, PRDM16-DT, PRDM2, PRDM6, PRDM8, PRDX1, PRDX2, PRDX3, PRDX5, PRDX6, PRELID1, PRELID1P1, PRELID2, PRELID3A,
PRELID3B, PRELID3BP5, PREP, PREP-AS1, PREPL, PREX1, PRH1, PRICKLE1, PRICKLE3, PRIM1, PRIMA1, PRIMPOL, PRKAA1, PRKAB1, PRKAB1-AS1, PRKAB2, PRKACA, PRKACB, PRKAG1, PRKAG2, PRKAG3, PRKAR1A, PRKAR1B, PRKAR1B-AS1, PRKAR1B-AS2,
PRKAR2A-AS1, PRKCA, PRKCB, PRKCD, PRKCE, PRKCG, PRKCH, PRKCI, PRKCQ, PRKCQ-AS1, PRKCSH, PRKCZ, PRKCZ-DT, PRKD1, PRKD2, PRKD3, PRKD3-DT, PRKDC, PRKG1, PRKG1-AS1, PRKN, PRKRA, PRKRIP1, PRLH, PRLHR,
PRLR, PRM1, PRMT1, PRMT2, PRMT2IP, PRMT3, PRMT5, PRMT5-DT, PRMT6, PRMT7, PRND, PRNP, PROC, PROCA1, PROCR, PROKR1, PROM2, PROP1, PRORP, PRORSD1P, PROS1, PROSER1, PROSER2-AS1, PROSER3, PROX1,
PROX1-AS1, PROX2, PRPF18, PRPF31, PRPF38B, PRPF39-DT, PRPF4, PRPF40A, PRPF40B, PRPF6, PRPF8, PRPH, PRPH2, PRPS1L1, PRPS2, PRPSAP2, PRR11, PRR12, PRR13, PRR14, PRR14L, PRR15, PRR18, PRR22, PRR25,
PRR27, PRR29, PRR29-AS1, PRR3, PRR4, PRR5, PRR5-ARHGAP8, PRR5L, PRR7, PRRC1, PRRC2A, PRRC2B, PRRC2C, PRRG2, PRRT1, PRRT1B, PRRT2, PRSS12, PRSS16, PRSS21, PRSS22, PRSS23, PRSS29P, PRSS30P, PRSS33,
PRSS36, PRSS38, PRSS42P, PRSS51, PRSS53, PRSS56, PRSS57, PRSS8, PRTG, PRTN3, PRUNE1, PRX, PRXL2B, PSAP, PSAPL1, PSAT1, PSAT1P3, PSCA, PSD, PSD2-AS1, PSD3, PSD4, PSEN1, PSEN2, PSENEN,
PSG10P, PSG8, PSIP1, PSKH1, PSKH2, PSMA1, PSMA2, PSMA3-AS1, PSMA4, PSMA5, PSMA6, PSMA7, PSMB1, PSMB10, PSMB3, PSMB4, PSMB5, PSMB7, PSMB8, PSMB8-AS1, PSMB9, PSMC2, PSMC3, PSMC3IP, PSMC4,
PSMC5, PSMD1, PSMD10, PSMD11, PSMD13, PSMD14, PSMD14-DT, PSMD2, PSMD3, PSMD4, PSMD5, PSMD6, PSMD7, PSMD7-DT, PSMD8, PSMD9, PSME1, PSME2, PSME3, PSME3IP1, PSME4, PSMF1, PSMG1, PSMG2, PSMG3,
PSMG3-AS1, PSMG4, PSORS1C1, PSPH, PSRC1, PSTK, PSTPIP1, PSTPIP2, PTBP1, PTBP3, PTCD1, PTCD2, PTCD3, PTCH1, PTCH2, PTDSS1, PTDSS2, PTEN, PTENP1, PTENP1-AS, PTF1A, PTGER3, PTGES, PTGES2, PTGES2-DT,
PTGES3, PTGES3L, PTGES3L-AARSD1, PTGFRN, PTGIR, PTGIS, PTGR1, PTGS1, PTGS2, PTH1R, PTHLH, PTK2, PTK2B, PTK7, PTMA, PTMS, PTOV1, PTOV1-AS1, PTP4A1, PTP4A2, PTP4A3, PTPA, PTPDC1, PTPMT1, PTPN1,
PTPN11, PTPN12, PTPN14, PTPN18, PTPN2, PTPN21, PTPN23, PTPN23-DT, PTPN3, PTPN4, PTPN5, PTPN6, PTPN7, PTPRA, PTPRB, PTPRE, PTPRF, PTPRG, PTPRH, PTPRJ, PTPRK, PTPRM, PTPRN, PTPRN2, PTPRS,
PTPRU, PTPRVP, PTPRZ1, PTRH2, PTRHD1, PTS, PTTG1, PTTG1IP, PUF60, PUM1, PUM2, PUM3, PURA, PURB, PURG, PUS1, PUS10, PUS7, PUS7L, PUSL1, PVALEF, PVR, PVT1, PWP1, PWWP2A,
PWWP2B, PWWP3A, PXDC1, PXMP2, PXMP4, PXN, PXN-AS1, PXT1, PXYLP1, PYCARD, PYCARD-AS1, PYCR1, PYCR2, PYCR3, PYDC1, PYGB, PYGL, PYGM, PYGO1, PYGO2, PYM1, PYROXD1, PYROXD2, PYURF, PYY2,
QARS1, QKI, QNG1, QPCTL, QPRT, QRFP, QRICH1, QRICH2, QRSL1, QSER1, QSOX1, QSOX2, QTGAL, QTMAN, QTRT1, QTRT2, R3HCC1, R3HDM1, R3HDM2, R3HDM2-DT, R3HDM4, R3HDML, RAB10, RAB11A, RAB11B,
RAB11B-AS1, RAB11FIP2, RAB11FIP3, RAB11FIP4, RAB11FIP5, RAB17, RAB17-DT, RAB18, RAB19, RAB1B, RAB20, RAB22A, RAB23, RAB24, RAB25, RAB26, RAB27A, RAB29, RAB2A, RAB2B, RAB30, RAB30-DT, RAB31, RAB32, RAB33A,
RAB33B, RAB33B-AS1, RAB34, RAB35, RAB35-AS1, RAB36, RAB37, RAB3A, RAB3C, RAB3D, RAB3GAP2, RAB3IL1, RAB3IP, RAB3IP-DT, RAB40B, RAB40C, RAB42, RAB43, RAB44, RAB4A, RAB4A-AS1, RAB5A, RAB5B, RAB5C, RAB5IF,
RAB6A, RAB6B, RAB7A, RAB7B, RAB9A, RAB9B, RABAC1, RABEP1, RABEP2, RABGAP1, RABGAP1L, RABGAP1L-DT, RABGEF1, RABGGTA, RABIF, RABL3, RABL6, RAC1, RAC2, RAC3, RACGAP1, RACK1, RAD1, RAD17, RAD21,
RAD21-AS1, RAD23A, RAD23B, RAD50, RAD51, RAD51-AS1, RAD51AP1, RAD51AP2, RAD51B, RAD51C, RAD51D, RAD52, RAD54L, RAD9A, RAD9B, RAE1, RAET1E-AS1, RAF1, RAG1, RAI1, RAI14, RALA, RALB, RALBP1, RALGAPA1,
RALGAPA2, RALGDS, RALGPS1, RALGPS2, RALY, RAMP1, RAMP2, RAMP2-AS1, RAN, RANBP1, RANBP10, RANBP2, RANBP3, RANBP3-DT, RANBP6, RANBP9, RANGAP1, RAP1B, RAP1GAP, RAP1GDS1, RAP2A, RAP2B, RAP2C-AS1, RAPGEF1, RAPGEF2,
RAPGEF3, RAPGEF4, RAPGEF5, RAPGEF6, RAPGEFL1, RAPH1, RARA, RARA-AS1, RARG, RARRES2P10, RARRES2P6, RARS1, RARS2, RASA1, RASAL3, RASD1, RASD2, RASGEF1A, RASGEF1B, RASGEF1C, RASGRF1, RASGRF1-AS1, RASGRF2, RASGRP1, RASGRP2,
RASGRP4, RASIP1, RASL10B, RASL11A, RASL11B, RASSF1, RASSF1-AS1, RASSF10, RASSF2, RASSF3, RASSF3-AS1, RASSF4, RASSF5, RASSF6, RASSF7, RASSF8, RASSF8-AS1, RAVER1, RAVER2, RB1, RB1-DT, RB1CC1, RBAK, RBAK-RBAKDN, RBAKDN,
RBBP4, RBBP5, RBBP6, RBBP7, RBBP8, RBBP8NL, RBCK1, RBFOX1, RBFOX2, RBFOX3, RBIS, RBKS, RBL1, RBL2, RBM12, RBM12B, RBM12B-DT, RBM14, RBM14-RBM4, RBM15, RBM15-AS1, RBM15B, RBM17, RBM18, RBM19,
RBM20, RBM22, RBM23, RBM24, RBM25, RBM26, RBM26-AS1, RBM27, RBM27-POU4F3, RBM28, RBM3, RBM33, RBM33-DT, RBM34, RBM38, RBM39, RBM4, RBM42, RBM43, RBM45, RBM47, RBM48, RBM4B, RBM5, RBM6,
RBM7, RBMS1, RBMX, RBMXL1, RBMXL2, RBP4, RBP5, RBPJ, RBPJL, RBPMS, RBPMS-AS1, RBPMS2, RBX1, RC3H1, RC3H1-DT, RCAN1, RCAN2, RCAN2-DT, RCAN3, RCBTB1, RCC1, RCC1L, RCC2, RCC2-AS1, RCCD1,
RCE1, RCHY1, RCL1, RCN1, RCN2, RCN3, RCOR1, RCOR2, RCOR3, RCSD1, RDH10, RDH10-AS1, RDH13, RDH14, RDH8, REC8, RECK, RECQL, RECQL4, RECQL5, REEP2, REEP3, REEP4, REL, REL-DT,
RELA, RELB, RELCH, RELL2, RELN, RELT, RENBP, REPIN1, REPS1, RER1, RERE, RERG, RESF1, REST, RET, RETREG2, RETREG3, RETSAT, REV1, REV3L, REX1BD, REXO1, REXO2, REXO4, REXO5,
RF02164, RFC1, RFC2, RFC4, RFESD, RFFL, RFK, RFNG, RFPL2, RFT1, RFTN1, RFWD3, RFX1, RFX2, RFX3, RFX4, RFX5, RFX5-AS1, RFX7, RFX8, RFXANK, RGCC, RGL1, RGL2, RGL3,
RGMA, RGMB, RGMB-AS1, RGP1, RGPD8, RGR, RGS10, RGS11, RGS12, RGS14, RGS16, RGS17, RGS18, RGS19, RGS2, RGS20, RGS3, RGS5, RGS6, RGS7BP, RGS8, RGS9, RGS9BP, RHBDD1, RHBDD2,
RHBDD3, RHBDF1, RHBDF2, RHBDL1, RHBG, RHCE, RHEB, RHEX, RHNO1, RHOA, RHOB, RHOBTB1, RHOBTB2, RHOBTB2-AS1, RHOBTB3, RHOC, RHOF, RHOG, RHOQ, RHOT1, RHOT2, RHOU, RHOXF1P1, RHPN2, RIBC1,
RIC8A, RIC8B, RICTOR, RIDA, RIGI, RILP, RIN2, RIN3, RING1, RINL, RINT1, RIOK2, RIOK3, RIOX2, RIPK1, RIPK2, RIPK3, RIPK4, RIPOR1, RIPOR2, RIPOR3, RIPOR3-AS1, RIPPLY3, RIT1, RITA1,
RLF, RLIG1, RMC1, RMDN1, RMDN2, RMDN3, RMI1, RMI2, RMND1, RMND5B, RMP24, RMP64, RMRP, RN7SK, RN7SKP11, RN7SKP114, RN7SKP130, RN7SKP152, RN7SKP175, RN7SKP22, RN7SKP288, RN7SKP292, RN7SKP297, RN7SL1, RN7SL116P,
RN7SL159P, RN7SL160P, RN7SL220P, RN7SL260P, RN7SL284P, RN7SL30P, RN7SL326P, RN7SL32P, RN7SL381P, RN7SL390P, RN7SL394P, RN7SL443P, RN7SL445P, RN7SL454P, RN7SL45P, RN7SL471P, RN7SL493P, RN7SL516P, RN7SL521P, RN7SL525P, RN7SL555P, RN7SL600P, RN7SL653P, RN7SL657P, RN7SL664P,
RN7SL665P, RN7SL672P, RN7SL688P, RN7SL689P, RN7SL693P, RN7SL736P, RN7SL756P, RN7SL76P, RN7SL771P, RN7SL832P, RN7SL836P, RNA5S12, RNA5SP146, RNA5SP155, RNA5SP175, RNA5SP190, RNA5SP203, RNA5SP207, RNA5SP21, RNA5SP241, RNA5SP242, RNA5SP243, RNA5SP244, RNA5SP283, RNA5SP298,
RNA5SP324, RNA5SP378, RNA5SP379, RNA5SP393, RNA5SP397, RNA5SP404, RNA5SP407, RNA5SP408, RNA5SP409, RNA5SP410, RNA5SP411, RNA5SP412, RNA5SP413, RNA5SP43, RNA5SP434, RNA5SP45, RNA5SP463, RNA5SP474, RNA5SP478, RNA5SP486, RNA5SP498, RNA5SP528, RNA5SP85, RNA5SP88, RNA5SP97,
RNASE1, RNASE11, RNASE4, RNASE7, RNASEH1, RNASEH1-DT, RNASEH2C, RNASEK, RNASEK-C17orf49, RNASET2, RND1, RND2, RND3, RNF10, RNF103, RNF103-CHMP3, RNF111, RNF113A, RNF114, RNF115, RNF121, RNF123, RNF126, RNF13, RNF130,
RNF135, RNF138, RNF139, RNF139-DT, RNF14, RNF141, RNF144A, RNF144B, RNF145, RNF146, RNF149, RNF14P3, RNF151, RNF152, RNF157, RNF157-AS1, RNF166, RNF167, RNF168, RNF169, RNF170, RNF175, RNF181, RNF182, RNF183,
RNF185, RNF187, RNF19A, RNF19B, RNF2, RNF20, RNF207, RNF212, RNF213, RNF213-AS1, RNF214, RNF215, RNF216, RNF216-IT1, RNF216P1, RNF217, RNF217-AS1, RNF220, RNF222, RNF225, RNF227, RNF24, RNF25, RNF31, RNF32,
RNF32-DT, RNF34, RNF38, RNF4, RNF40, RNF41, RNF43, RNF44, RNF6, RNF7, RNFT1, RNFT1-DT, RNFT2, RNGTT, RNH1, RNLS, RNMT, RNPC3-DT, RNPEP, RNPEPL1, RNPS1, RNU1-1, RNU1-103P, RNU1-125P, RNU1-132P,
RNU1-134P, RNU1-151P, RNU1-2, RNU1-22P, RNU1-23P, RNU1-38P, RNU1-58P, RNU1-5P, RNU11, RNU12, RNU2-17P, RNU2-2, RNU2-63P, RNU4-2, RNU4-52P, RNU4-63P, RNU4-73P, RNU4-78P, RNU4ATAC, RNU5A-1, RNU5E-1, RNU5E-4P, RNU5E-6P, RNU6-1, RNU6-1014P,
RNU6-106P, RNU6-110P, RNU6-1143P, RNU6-1157P, RNU6-1237P, RNU6-1238P, RNU6-1244P, RNU6-126P, RNU6-1309P, RNU6-1330P, RNU6-141P, RNU6-170P, RNU6-176P, RNU6-2, RNU6-225P, RNU6-237P, RNU6-244P, RNU6-283P, RNU6-342P, RNU6-362P, RNU6-376P, RNU6-390P, RNU6-403P, RNU6-418P, RNU6-430P,
RNU6-436P, RNU6-541P, RNU6-571P, RNU6-645P, RNU6-7, RNU6-754P, RNU6-777P, RNU6-797P, RNU6-8, RNU6-826P, RNU6-859P, RNU6-881P, RNU6-883P, RNU6-9, RNU6-92P, RNU6-94P, RNU6-979P, RNU6-993P, RNU6ATAC, RNU6ATAC11P, RNU6ATAC18P, RNU7-1, RNU7-103P, RNU7-152P, RNU7-27P,
RNVU1-14, RNVU1-17, RNVU1-19, RNVU1-2, RNVU1-21, RNVU1-22, RNVU1-26, RNVU1-27, RNVU1-28, RNVU1-3, RNVU1-31, RNVU1-4, RNY1P9, RO60, ROBO4, ROCK1, ROCK2, ROGDI, ROM1, ROMO1, ROPN1L, ROR1, ROR2, RORA, RORA-AS1,
RORC, ROSSALIND, RP1, RP9, RPA1, RPA2, RPA3, RPAIN, RPAP1, RPAP2, RPE, RPF2, RPGR, RPGRIP1, RPGRIP1L, RPH3AL, RPIA, RPL10, RPL10P12, RPL10P2, RPL11, RPL12, RPL12P3, RPL12P36, RPL13,
RPL13A, RPL13AP22, RPL13P4, RPL13P5, RPL13P6, RPL14, RPL15, RPL17, RPL17-C18orf32, RPL17P30, RPL18, RPL18A, RPL18AP2, RPL19, RPL21P107, RPL21P117, RPL21P122, RPL21P14, RPL21P29, RPL21P43, RPL21P67, RPL22, RPL22L1, RPL22P20, RPL23,
RPL23A, RPL23AP15, RPL23AP5, RPL23AP79, RPL23AP89, RPL24, RPL26, RPL26L1, RPL26L1-AS1, RPL26P4, RPL27, RPL27A, RPL27P4, RPL28, RPL29, RPL3, RPL30, RPL31, RPL31P2, RPL32, RPL34-DT, RPL34P20, RPL34P29, RPL35, RPL35AP4,
RPL35P3, RPL36, RPL36A, RPL36A-HNRNPH2, RPL36AL, RPL36P12, RPL36P8, RPL37, RPL37A, RPL37A-DT, RPL39, RPL39P28, RPL3L, RPL4, RPL5, RPL6, RPL6P12, RPL7, RPL7A, RPL7AP37, RPL7AP70, RPL7AP8, RPL7L1, RPL8, RPL8P4,
RPL8P5, RPL9, RPL9P28, RPLP0, RPLP1, RPLP2, RPN2, RPP14, RPP25L, RPP38, RPP38-DT, RPP40, RPPH1, RPRD1A, RPRD1B, RPRD2, RPRM, RPRML, RPS10, RPS10-NUDT3, RPS10P5, RPS11, RPS12, RPS12P17, RPS12P31,
RPS12P6, RPS13, RPS13P8, RPS15, RPS15A, RPS15AP12, RPS15AP14, RPS15AP37, RPS15P9, RPS16, RPS16P1, RPS16P2, RPS16P7, RPS16P8, RPS17, RPS17P3, RPS18, RPS18P5, RPS19, RPS19BP1, RPS2, RPS20, RPS20P17, RPS20P33, RPS21,
RPS21-DT, RPS23, RPS24, RPS25, RPS27, RPS27A, RPS27AP4, RPS27L, RPS28, RPS28P5, RPS29, RPS29P6, RPS2P10, RPS2P18, RPS2P24, RPS2P33, RPS2P52, RPS2P6, RPS2P8, RPS3, RPS3A, RPS4X, RPS5, RPS6, RPS6KA1,
RPS6KA2, RPS6KA4, RPS6KA5, RPS6KB2, RPS6KC1, RPS6KL1, RPS7, RPS8, RPS9, RPSA, RPSAP25, RPSAP31, RPSAP70, RPTOR, RPUSD1, RPUSD2, RPUSD3, RPUSD4, RRAD, RRAGB, RRAGC, RRAGC-DT, RRAGD, RRAS, RRAS2,
RRBP1, RREB1, RRM1, RRM2, RRM2B, RRN3, RRN3P1, RRP1, RRP12, RRP15, RRP1B, RRP7A, RRP8, RRP9, RRS1-DT, RSAD1, RSAD2, RSBN1, RSBN1L, RSF1, RSL1D1, RSL24D1, RSPH1, RSPH14, RSPH3,
RSPH6A, RSPH9, RSPO2, RSPO4, RSPRY1, RSRC1, RSRC2, RSRP1, RSU1, RTBDN, RTCA, RTEL1, RTEL1-TNFRSF6B, RTF1, RTF2, RTKN, RTL1, RTL10, RTN2, RTN3, RTN4, RTN4IP1, RTN4R, RTN4RL2, RTTN,
RUBCN, RUFY1, RUFY2, RUFY4, RUMY2, RUNDC1, RUNDC3A, RUNDC3B, RUNX1T1, RUNX2, RUSC1, RUSC1-AS1, RUSC2, RUSF1, RUSF1-DT, RUVBL1, RUVBL2, RWDD1, RWDD2A, RWDD2B, RWDD3-DT, RWDD4, RXFP4, RXRA, RXRB,
RXYLT1, RXYLT1-AS1, RYK, S100A1, S100A10, S100A11, S100A13, S100A14, S100A16, S100A2, S100A3, S100A4, S100A5, S100A6, S100A9, S100B, S100P, S100PBP, S1PR1, S1PR2, S1PR5, SAA3P, SAAL1, SAC3D1, SACK1A,
SACK1D, SACK1E, SACK1F, SACK1G, SACM1L, SAE1, SAFB, SAFB2, SALL1, SALL4, SALL4P1, SAMD10, SAMD11, SAMD11P1, SAMD13, SAMD14, SAMD15, SAMD3, SAMD4A, SAMD4B, SAMD8, SAMM50, SAMTOR, SANBR, SAP130,
SAP18, SAP25, SAP30, SAP30-DT, SAP30BP, SAP30L, SAP30L-AS1, SAPCD2, SARAF, SARDH, SARM1, SARS2, SART1, SART3, SAT1, SAT1-DT, SAT2, SATB1, SATB2, SATB2-AS1, SAV1, SAXO1, SAXO2, SAXO4, SAXO5,
SAXO6, SBDS, SBDSP1, SBF1, SBF2, SBK1, SBK3, SBNO1, SBNO1-AS1, SBNO2, SC5D, SCAANT1, SCAF1, SCAF4, SCAF8, SCAI, SCAMP1, SCAMP1-AS1, SCAMP2, SCAMP3, SCAMP4, SCAMP5, SCAND1, SCAND3, SCAND3-AS1,
SCAP, SCARA3, SCARB1, SCARB2, SCARNA12, SCARNA13, SCARNA16, SCARNA17, SCARNA4, SCCPDH, SCDAL, SCFD1, SCFD2, SCG3, SCGB2A1, SCGN, SCIRT, SCLT1, SCLY, SCMH1, SCMH1-DT, SCML1, SCML4, SCN1A, SCN3B,
SCN4A, SCN4B, SCN5A, SCN7A, SCN9A, SCNN1A, SCNN1B, SCNN1D, SCNN1G, SCO2, SCRIB, SCRN1, SCRN2, SCRN3, SCRT1, SCTR-AS1, SCUBE1, SCUBE1-AS1, SCUBE3, SCX, SCYL1, SCYL2, SDAD1, SDAD1-AS1, SDAD1P1,
SDC1, SDC2, SDC4, SDCBP, SDCBP2, SDCBP2-AS1, SDCCAG8, SDE2, SDF2, SDF4, SDHA, SDHAF1, SDHAF2, SDHAF3, SDHAP1, SDHAP2, SDHAP3, SDHAP4, SDHB, SDHC, SDHD, SDK1, SDK2, SDSL, SEC11A,
SEC11C, SEC13, SEC14L1, SEC14L2, SEC14L4, SEC14L5, SEC14L6, SEC16A, SEC1P, SEC22A, SEC22B, SEC22C, SEC23A, SEC23IP, SEC24A, SEC24B, SEC24B-AS1, SEC31A, SEC31B, SEC61A1, SEC61A2, SEC61B, SEC61G, SEC61G-DT, SEC62,
SEC63, SECISBP2, SECISBP2L, SECTM1, SEH1L, SEL1L2, SEL1L3, SELENBP1, SELENOF, SELENOH, SELENOI, SELENOM, SELENON, SELENOO, SELENOOLP, SELENOS, SELENOV, SELENOW, SELPLG, SEMA3B, SEMA3C, SEMA3F, SEMA4A, SEMA4B, SEMA4C,
SEMA4D, SEMA4F, SEMA4G, SEMA6A-AS1, SEMA6A-AS2, SEMA6C, SEMA7A, SENP1, SENP3, SENP5, SEPHS1, SEPSECS, SEPTIN1, SEPTIN10, SEPTIN11, SEPTIN12, SEPTIN2, SEPTIN4, SEPTIN5, SEPTIN6, SEPTIN7, SEPTIN7-DT, SEPTIN7P2, SEPTIN7P6, SEPTIN7P9,
SEPTIN8, SEPTIN9, SEPTIN9-DT, SERAC1, SERBP1, SERF2, SERGEF, SERHL2, SERINC2, SERINC3, SERINC4, SERINC5, SERP1, SERPINA1, SERPINB6, SERPINB8, SERPIND1, SERPINE1, SERPINE2, SERPINF1, SERPING1, SERPINH1, SERPINI1, SERTAD2, SERTAD3,
SESN1, SESN2, SESN3, SESTD1, SET, SETBP1, SETBP1-DT, SETD1A, SETD1B, SETD2, SETD3, SETD4, SETD5, SETD6, SETD9, SETDB1, SETMAR, SETX, SEZ6L2, SF1, SF3A1, SF3A2, SF3A3, SF3B1, SF3B2,
SF3B3, SF3B4, SF3B5, SF3B6, SFI1, SFMBT1, SFMBT2, SFPQ, SFR1, SFSWAP, SFT2D1, SFT2D2, SFT2D3, SFTA2, SFTA3, SFTPB, SFTPD, SFXN2, SFXN3, SFXN4, SFXN5, SGCA, SGF29, SGK1, SGK2,
SGK3, SGMS1, SGMS2, SGO1, SGO2, SGPL1, SGPP1, SGSH, SGSM2, SGSM3, SGTA, SGTB, SH2B1, SH2B2, SH2B3, SH2D2A, SH2D3A, SH2D3C, SH2D4B, SH2D5, SH2D6, SH2D7, SH3BGR, SH3BGRL2, SH3BGRL3,
SH3BP1, SH3BP2, SH3BP4, SH3BP5, SH3BP5L, SH3D19, SH3GL1, SH3GLB1, SH3GLB2, SH3PXD2B, SH3RF1, SH3RF2, SH3RF3, SH3TC1, SH3TC2, SH3TC2-DT, SH3YL1, SHANK1, SHANK2, SHARPIN, SHBG, SHC1, SHC2, SHC4, SHD,
SHE, SHF, SHFL, SHH, SHISA3, SHISA5, SHISA8, SHISAL1, SHISAL2B, SHKBP1, SHLD1, SHLD2, SHLD3, SHMT1, SHMT2, SHOC1, SHOC2, SHOX2, SHPK, SHPRH, SHQ1, SHROOM1, SHROOM3, SHTN1, SIAE
